eye photoreceptor cell differentiation (GO:0001754)
Drosophila melanogaster, FlyEnrichr library GO Biological Process 2018

Set type: genes annotated to a Gene Ontology biological process

Genes (35):
cnk, phyl, Mer, CSN5, Usp5, Cbl, mask, aop, ex, salm, mbl, CSN4, sw, boi, Optix, hop, gl, B-H2, yrt, hh, Moe, ave, hbs, Khc, B-H1,
Egfr, rg, ihog, mbt, pros, DCTN1-p150, S, bun, Ire1, eff
